Transcription factor: KMT2B (lysine methyltransferase 2B)
Species: Homo sapiens
Database: TFLink, small-scale evidence

Targets (2):
- HOXC6 (homeobox C6): inferred by curator [TRRUST]; PMID 29087512, 21683083
- PTGS1 (prostaglandin-endoperoxide synthase 1): inferred by curator [TRRUST]; PMID 29087512, 19570036
